Organism: Homo sapiens
Source: ChEA3 tissue library, breast
Content: genes co-expressed with the factor in samples of this tissue

Co-expressed genes (300):
LHFPL6, BOC, ISM1, TCF7L1, RHOJ, ELN, ALPL, ADAM33, ISLR, DENND2B, ACTA2, SERPING1, SLIT3, JAM2, TGFB1I1, TMEM98, RECK, FNDC4, DCN, CD248, MFGE8, LMOD1, C1R, MFAP4, IGSF10,
EGFLAM, CAVIN1, EFEMP2, KCTD12, PCOLCE, ENPP2, PLEKHG1, TAGLN, NXN, CYYR1, MYLK, ECRG4, NID1, PTGIS, ADAMTS5, MRC2, EMILIN1, PLCD1, FXYD6, SKI, PLPP3, OGN, TSHZ3, AHDC1, MYL9,
EDN3, SPARCL1, ZYX, GLT8D2, ADGRA2, PXDC1, HLF, PAMR1, SRPX, CD34, FILIP1L, MAMDC2, PML, NFIX, IGFBP2, ZNF521, PDGFD, PDLIM4, TCF7L2, RGL1, COL6A1, C1RL, TINAGL1, COL14A1, CSPG4,
RGMA, PDZRN3, FMO2, LAMA4, EVC2, IGFBP6, S1PR1, FBLN1, PLPP1, NACAD, COL6A2, LBH, PDGFRA, PLSCR4, KRT14, CXCL12, CPZ, PRELP, FLT1, OLFML1, SH3PXD2B, IGF1, GSN, SYNPO2, COL16A1,
PCDHGC3, TGFBR3, LDB2, AK5, CYB5R3, NDRG2, CNN1, BHLHE41, PCDHGB7, TMEM256-PLSCR3, ITGA9, GALNT16, C1S, MYH11, CPXM2, ZDHHC8, IGHA2, CNN2, GAS6, SHROOM4, PDGFRB, FZD1, TGFBR2, PODN, KIF7,
KDR, FBLN5, RUNX1T1, A2M, COL6A6, PLAGL1, KIT, VEGFD, IRX1, NTRK2, ABI3BP, PARVA, DAAM2, MAP3K6, HPSE2, ENTREP1, TPM2, KLHL21, EHD2, ARHGEF40, SELENON, NRXN2, SPHK1, SSPN, SOX9,
LTBP2, FSCN1, APBB1, SGK1, B3GNT9, TIMP2, EPB41L2, CHL1, RAB11B, ARHGEF25, TRIOBP, PNMA8B, SERPINF1, DAB2IP, EVC, CLIP2, SCARA5, AQP1, LMNA, PCDH18, PPM1F, PLEKHA4, APCDD1, PCBP4, FZD7,
CALD1, RPS6KA2, DEPP1, ZBTB47, KLHL29, TNFSF12, FIBIN, TMEM119, H6PD, SYNM, ANGPTL1, TBX15, FAM162B, NBL1, TCN2, SORBS3, KLF9, CYGB, FBXO2, ZCCHC24, LIFR, CLEC3B, SCN4B, MYADM, MRGPRF,
ANGPTL2, MSRB3, COL4A2, ANKRD65, RP11-1166P10.8, MXRA7, CCL14, MMP23A, EPHB3, APOLD1, MEOX2, RUSC2, SMTN, NGFR, PDK4, MXRA8, STAC2, ANK2, CD81, SSC5D, MMP2, OXTR, SPRY1, NPR2, PLD3,
ADAMTSL4, CCDC80, KIAA0930, ENG, PDLIM7, MGAT1, IL4R, PHYHIP, HOXA7, PTGDS, DIPK2B, RCAN2, MAML2, GNG7, RNH1, LTBP4, SEPTIN4, PI16, HYAL2, TSHZ2, EGR2, CTIF, SVEP1, PDGFRL, CACHD1,
MEGF8, NUCB1, ARHGAP31, JCHAIN, NCK2, ERCC1, CCDC8, SLC27A1, CYB5R2, TIMP3, VAMP2, GNAL, SIRPA, PPP1R12B, ERF, SHF, MVP, CFH, GNA11, SOX10, TNN, SLC12A4, PRRX1, HAPLN3, GRAMD2B,
ADAMTS7, ITPKB, LYVE1, CARD10, IL17RD, CCN2, LAMA2, FHL3, SPSB1, ZDHHC1, SNAI2, JCAD, DCHS1, NES, FBLN2, IGFBP7, ACVRL1, PLTP, ADGRL4, GPRC5B, HIC1, RAB3IL1, MDFI, CBX7, SH3GL1

Transcription factor: OSR1 (odd-skipped related transcription factor 1)
